Curated Gene Ontology annotations of one organism
Evidence codes: ISS sequence or structural similarity

inner ear development (biological process, GO:0048839)
- MSX1 (Homeobox protein MSX-1): involved in, ISS

negative regulation of gene expression (biological process, GO:0010629)
- MSX1: acts upstream of, ISS

negative regulation of odontoblast differentiation (biological process, GO:1901330)
- MSX1: involved in, ISS

nose development (biological process, GO:0043584)
- MSX1: involved in, ISS

positive regulation of cell cycle (biological process, GO:0045787)
- MSX1: involved in, ISS

positive regulation of odontogenesis (biological process, GO:0042482)
- MSX1: involved in, ISS

regulation of odontogenesis (biological process, GO:0042481)
- MSX1: involved in, ISS

removal of superoxide radicals (biological process, GO:0019430)
- MB (Myoglobin): involved in, ISS

roof of mouth development (biological process, GO:0060021)
- MSX1: involved in, ISS

nitrite reductase activity (molecular function, GO:0098809)
- MB: enables, ISS

oxygen carrier activity (molecular function, GO:0005344)
- MB: enables, ISS

peroxidase activity (molecular function, GO:0004601)
- MB: enables, ISS

transcription cis-regulatory region binding (molecular function, GO:0000976)
- MSX1: enables, ISS

cytoplasm (cellular component, GO:0005737)
- CRYAA (Alpha-crystallin A chain): located in, ISS

mitochondrial inner membrane (cellular component, GO:0005743)
- COX4I1 (Cytochrome c oxidase subunit 4 isoform 1, mitochondrial): located in, ISS

nuclear periphery (cellular component, GO:0034399)
- MSX1: is active in, ISS

nucleus (cellular component, GO:0005634)
- MSX1: located in, ISS
- CRYAA: located in, ISS

sarcoplasm (cellular component, GO:0016528)
- MB: located in, ISS

Organism: Perodicticus potto edwarsi
